Kinase: PIK3CA (phosphatidylinositol-4,5-bisphosphate 3-kinase catalytic subunit alpha)
Species: Homo sapiens
Database: KEA3, HIPPIE library
Content: binding partners from HIPPIE

Interacting proteins (166):
CTNNB1, HCST, MYO1B, CD28, STK11, WDR5, SRC, GNG11, PLCG1, PIK3R1, RAC1, CD40, ATR, PDGFRA, APLP2, YWHAH, NHERF2, PLCD3, PHF11, IRS2, INPP5E, IL24, TMOD1, DLG1, SFRP4,
SYNJ2, IGF1R, ESR1, ILK, APPL1, UBTF, SMAD3, RPS20, GNG2, MYC, TYK2, PLCB1, RASD2, STAT1, DNAJB6, NFKB1, NRAS, NEDD4L, ITIH1, RPS6KB1, GNAI3, CNOT3, PDPK1, RRAS2, NLGN3,
BEX2, MRAS, ERBB3, EFNB2, HAVCR2, PICALM, DGKZ, PDGFRB, RPS27, MATN2, HCK, PTK2, GRB2, TNFRSF1A, EEF1A1, NEDD9, SUN2, RRAS, SH3KBP1, AMPH, GNB1, VCAM1, NOTCH1, TNFSF13, FANCC,
NTRK1, CRK, GRIN2B, FTL, PDE4D, DPY30, CYTH3, FLT4, PLCD4, ZAP70, FBP2, FASLG, RASGRP3, JAK2, GALNT12, KDR, KRAS, GNGT2, EGFR, OCRL, CYTH2, CBL, MYH10, PLCD1, AKT1,
FLT1, KIT, MAP2K1, IRS4, GSN, ARHGEF1, CLTC, DNM1, FLRT1, SYK, ZDHHC1, TSPAN14, BEX1, PTTG1, CD19, SGK1, PIK3R3, CSF2RB, GLIS2, AMBP, JAK1, PIK3CA, SMAD2, DDX5, NHERF1,
THRSP, PDK1, IRS1, PSMC3IP, TXK, GABRB1, MAPK3, PCBP1, SQSTM1, GAB2, ERBB4, IL3RA, CCND2, PRKCD, PLCB4, CSF1R, PRKCI, GNAQ, PIK3R2, NGFR, AKT3, IL3, UFD1, VARS2, UMPS,
ADAP1, HDAC1, GNB3, SYNJ1, LCK, DERL1, FGR, ARAF, IL13RA2, IL20RA, GAB1, RPS3, TCAM1P, JAK3, DEFA5, RNF19B
